# cellular response to ionizing radiation (GO:0071479)

Organism: Drosophila melanogaster
Source: FlyEnrichr library GO Biological Process 2018
Set type: genes annotated to a Gene Ontology biological process

Genes (18):
Blm Chrac-14 Dsor1 EndoGI fbl hid Ilp8 Irbp Ku80 lok mof p53 Rad9 rpr skl Stat92E Tctp Utx
